Set: Vomiting, Postoperative
Species: Homo sapiens
Database: Harmonizome dataset DisGeNET Gene-Phenotype Associations
Link: https://www.disgenet.org/browser/0/1/0/C0520905
Set type: phenotype
Association: gene-phenotype associations curated from genetic association studies
Measurement: genetic association by data aggregation from genome-wide association and other genetic association studies

Genes (7):
- B3GAT1 (beta-1,3-glucuronyltransferase 1)
- CD160 (CD160 molecule)
- CYP2D6 (cytochrome P450 family 2 subfamily D member 6 (gene/pseudogene))
- CYP4F3 (cytochrome P450 family 4 subfamily F member 3)
- HTR3A (5-hydroxytryptamine receptor 3A)
- HTR3B (5-hydroxytryptamine receptor 3B)
- OPRM1 (opioid receptor mu 1)
